Pallidum, ventral region
Mus musculus, Enrichr library Allen Brain Atlas

Set type: genes expressed above or below the brain average in a brain structure
Resource: http://www.brain-map.org/

Up-regulated or higher (301):
Ptf1a, Otof, Kcnq5, Plekha1, Sema3c, Cd200r1, CYP3A7, Gata3, Magi3, Pmel, Pbld1, Gpr83, Tmem219, Fis1, Tnni1, Slc10a4, Ptgs1, Gpr88, F2rl1, C9ORF171, Rrad, Apol6, Sema5b, Cdh4, Lmo1,
Nupr1, Ninl, Gabrg1, Serpina9, Mypn, Gmnn, Sowaha, Chmp1b, Gabrd, Spata13, Tacr3, Snx25, Alk, Nr1i3, Tmem239, Ocm, Retreg1, Isl1, Cdc42ep2, Galr1, Nipsnap3a, Ffar3, Kprp, Slc39a2, Atp6v1e2,
Iapp, Lrrk2, Spryd4, Sstr1, Gpr6, Cldnd2, Cetn2, Psapl1, Mn1, Aqp2, Slc4a11, Adcy5, Gbx1, Gad1, Zbed3, Mrgprx2, Bbs10, Nr0b1, Tbc1d16, Fbxo48, Phka1, Igbp1, Hand1, Prss46, Rem2,
Riok2, Alppl2, Slc17a8, Emx1, C6ORF165, Efhc2, Lrrc55, Rgs2, FLJ22184, C15ORF52, Chrm4, Sh3rf2, Ufsp1, Rab3b, Clip4, Pirt, Ntn1, Ddb2, Tcf21, Tbc1d8, Tmem213, Slc6a1, Spata9, Ap2m1, Ecel1,
Drd2, Htr7, Spats1, Drd5, Filip1, Cdk20, Ezr, Ccnb1, Rad17, Syt6, Ntrk1, Inf2, Tcerg1l, Ppwd1, Fabp4, Drd1, Atg4a, Rad54l2, Dock10, Nr2f2, Garin1b, Trim50, Gprin3, Kif18a, Nup93,
Chad, Lhx6, Slc10a1, Tmem65, Tfap2e, Cog8, Insyn2a, Nr2c1, Papolb, ZNF444, Ccrl2, Drc11, Cdo1, Egln2, Ebf4, Pcdhga7, Gnal, Gucy1a1, Rrp36, Pde3a, Acer3, Ddah1, Gtf3c5, Ric8b, Tmtc1,
Pglyrp1, Pard3, Pbx3, Prrt4, Syce1, Myl6b, Nts, Pde7b, Cpne5, Dcbld1, Sftpd, Wdpcp, Scn5a, Rps6ka4, Pnpla1, Ttc29, Edn1, Slc13a5, Cga, Cdc42ep3, Kazn, Flrt3, Htr1b, Arf6, Avil,
Cox15, Oprk1, Calr3, Eaf2, Cbr3, Pttg1ip, Phactr1, C11ORF52, Snx20, Rarb, Dcaf17, Parp3, Sytl5, Tcerg1, Gadd45b, Tyrp1, Ppp1r2, Spc24, Isoc1, Eps8l1, Tomm70a, Ncaph, Eefsec, Pde10a, Rps6ka5,
Cpa3, Elfn1, Hirip3, Cd8b1, Eya2, Strn, Sertad4, Nphp1, Slc32a1, Syde2, Mybph, Wnt3a, Otop3, Qpct, Cgn, Tecta, Enox2, Dlx6, Rfc1, Bcl11b, Bcr, Erlin1, Adcy4, Robo1, Lck,
Lingo3, ZNF189, Smc5, Elmo1, Pde8b, Gad2, Dnai1, Oprd1, Fstl5, Opn1sw, Gcnt3, Arl13b, Zswim6, Prkar2b, Trim26, Vwc2l, Hexb, Otud7b, Ngfr, Morn3, Foxl1, Apln, Wfs1, Klhl5, Mef2a,
Gtf2h1, Ror1, Exoc6, Rhebl1, Hyal3, Slpi, Lancl3, Rgs20, Ccdc154, Smg5, Dhcr7, Nanos1, Drd3, Entpd1, Chn2, Hhipl1, Npy2r, Cd5, Pdyn, Kcna5, Mepce, Rgs9, Slc22a1, Hoxb8, Wnt2,
Dgat2, Klhl10, Tac2, Rasd2, Tacr1, Rasgrp2, Trp73, E2f2, C1qc, Megf10, Aspn, Mia2, Get3, Slc34a3, Htr5a, Inpp5f, Mmp12, Polr1g, Slc18a3, Rala, Adora2a, Ung, Slc1a7, Gpr149, Cmtm7,
SLC22A24

Down-regulated or lower (300):
Pilra, Grm2, Tapt1, Kdm4c, Mfsd12, Tyw2, Klhl14, Me1, Zmat3, Uap1l1, Best1, Mapk15, Fanci, Ift54, Itga8, Prpf40b, Fzd2, Tgs1, Yars2, Pak1ip1, Rhof, Arhgap17, Mtch2, Ift46, Clybl,
C16ORF90, Jak3, Cxcl3, LOC102723899, Myo1e, Ostn, Slc16a9, Gxylt1, Pgc, Krt31, Nubp2, Casp9, CLEC18B, Uqcr11, Vps13a, Arid5a, C1QTNF9B, Dydc2, Eya4, Rhbdf1, Pkd2l1, Sgpl1, Parva, Pus7l, Hoxd8,
Sdcbp, Itch, Psme3, Anxa9, Icmt, P2ry14, Zbtb4, Adcyap1, Trmu, Decr2, Tymp, Tg, Cdhr4, Nmnat1, Cflar, Ribc2, Cldn9, Cul4b, Asb5, Cpd, S100a4, Nid1, Adamts2, Rhbg, Pou2af3,
Elovl2, Jrkl, Slc38a12, Dsp, Psma5, Bbs1, Ets1, Atm, Zfp652, Egflam, Prkaa1, Kcnj3, Ccdc97, Tmem214, Cavin4, Cys1, Hkdc1, Tmem74, Hecw1, Adamtsl2, Anxa11, Katnb1, Spef1, Bmal1, Intu,
Lepr, Mmaa, Slc2a2, Cr1l, Serpinb12, Pstpip1, Zdhhc16, Mipol1, Hexim2, Ctif, Plxdc1, Ephb3, Polr2a, Pla2g7, Fpgt, C15ORF43, Sec24b, Rel, Rhpn1, Akr7a5, Ddx55, Cacna1s, Pak4, Clint1, Rps10,
Fam174a, Polh, Rnf144a, Ttc38, LOC100507656, Iqcj, Marco, Cnn3, Nup133, St3gal6, Tmem150c, Gtf2a1, Rab20, Acsl1, Tubd1, Or4b1, Veph1, Ints11, ZNF567, ZNF566, Aldh7a1, Marchf11, Dlec1, Ubxn11, Kctd21,
Adam17, Mc3r, Rabgap1, Adam30, Snn, Tead1, Vit, ZNF395, Cubn, Zc3h7b, Fbxl17, Abcg8, Mavs, C17ORF98, Prom2, Dao, Sprr1a, C17ORF53, Pnliprp1, Nrn1, Pigh, Ubqln3, Xrra1, Ttll8, Terf2,
Cdk5rap2, Irx2, Ddx3x, Hdac7, Mthfsd, Alg1, Lgi4, Ndufaf2, Prodh2, Vamp3, Tle6, Cebpg, Pigp, C10ORF88, Uchl5, Thsd4, Septin2, Mars2, Fam8a1, Anxa4, ZNF519, Rin3, Utp3, Col4a5, Laptm4a,
C12ORF66, Brsk2, Ptcra, Pdpn, Fsip2, Hdhd3, Ccdc138, Scgb3a1, Ppfibp2, Sall4, Plg, Phldb2, Sall3, Aard, Itgad, Ccdc78, Slc67a1, Ak4, Cd63, Ehmt2, Gpr179, Prdm5, Chek2, Kctd3, Cntn4,
Cars1, Usp53, Aifm3, Nap1l3, Zdhhc21, Lztfl1, Slc22a2, Setx, Lig3, Sh2d4b, Wdr77, Cog5, Ptpra, Or52d1, Id1, Adgrv1, Adamts12, Rhoj, Dnase1l1, Cib4, Pigc, Nfatc2ip, Tbc1d8b, Exosc4, Myb,
Ube2u, Gabra6, Etfb, Nbeal2, Ccdc90b, Ssna1, Pcdhb6, Cdan1, Gfral, Nkd1, Phf20, Myof, Kat8, Upf2, Ppp1r3d, Chm, Krt6b, Prph2, Adam11, Gpr180, Tbx22, Pcnx3, Pabir2, Fgf23, Nsun6,
Crkl, C8ORF76, Klhl34, Hoxc4, Fgf13, Dmxl1, Igfbp5, Dand5, Grp, Vsig10, Snrnp35, Gga3, Col5a3, Klrb1, Mitd1, Oasl2, Nol10, Fth1, Cdca4, Nsd3, Mpzl3, Slc22a4, Eif3k, Glis3, Slc7a13
